Organism: Schizosaccharomyces pombe
Source: Gene Ontology annotations
Aspect: biological process
Evidence codes: EXP inferred from experiment; IBA biological aspect of ancestor; IDA direct assay; IEA electronic annotation; IGI genetic interaction; IMP mutant phenotype; ISO sequence orthology; ISS sequence or structural similarity; NAS non-traceable author statement; TAS traceable author statement

Genes annotated directly (27):
- gda1 (guanosine diphosphatase): involved in, IMP PMID:14612233; IBA
- wbp1 (dolichyl-diphosphooligosaccharide--protein glycotransferase subunit Wbp1): involved in, NAS PMID:10234787; IEA; IBA
- ost5 (oligosaccharyltransferase complex zeta subunit Ost5): involved in, NAS PMID:10234787; ISO
- gmh6 (alpha-1,2-galactosyltransferase): involved in, IMP PMID:21098516; IBA
- alg6 (glucosyltransferase Alg6): involved in, EXP PMID:27587357; IMP PMID:9813085
- otg3 (alpha-1,3-galactosyltransferase Otg3): involved in, IGI with och1 PMID:22988247
- otg1 (alpha-1,3-galactosyltransferase Otg1): involved in, IGI with och1 PMID:22988247
- gmh3 (alpha-1,2-galactosyltransferase Gmh3): involved in, IMP PMID:21098516; EXP PMID:33909078; IDA PMID:9839953; IBA
- gmh1 (alpha-1,2-galactosyltransferase Gmh1): involved in, EXP PMID:33909078; IBA
- gma12 (Golgi alpha-1,2-galactosyltransferase Gma12): involved in, IMP PMID:21098516; EXP PMID:33909078; IDA PMID:9839953; IBA
- swp1 (oligosaccharyltransferase delta subunit Swp1): involved in, NAS PMID:10234787; ISO
- alg5 (dolichyl-phosphate beta-glucosyltransferase Alg5): involved in, EXP PMID:27587357
- rft1 (Man5GlcNac2-PP-Dol translocation protein Rft1): involved in, ISS
- SPOM_SPAC11E3.10 (ER or Golgi multispanning membrane VanZ-like family protein): involved in, TAS PMID:41020759
- stt3 (oligosaccharyltransferase subunit Stt3): involved in, NAS PMID:10234787; IBA
- ost4 (oligosaccharyltransferase subunit Ost4): involved in, NAS PMID:10234787; ISO
- otg2 (alpha-1,3-galactosyltransferase Otg2): involved in, IGI with och1 PMID:22988247
- mnn9 (mannan polymerase complex subunit Mnn9): involved in, IMP PMID:32650974; IBA
- ost2 (oligosaccharyltransferase epsilon subunit Ost2): involved in, NAS PMID:10234787; IBA
- och1 (Golgi alpha-1,6-mannosyltransferase Och1): involved in, IMP PMID:11231017; IMP PMID:20854854; IMP PMID:32650974; IBA
- anp1 (mannan polymerase I complex subunit Anp1): involved in, IMP PMID:32650974; IBA
- ost3 (oligosaccharyltransferase gamma subunit Ost3): involved in, NAS PMID:10234787; IBA
- alg3 (dolichol-P-Man-dependent alpha(1-3) mannosyltransferase Alg3): involved in, IMP PMID:20854854; IEA
- alg8 (dolichyl glucosyltransferase Alg8): involved in, ISS
- gmh2 (alpha-1,2-galactosyltransferase Gmh2): involved in, IMP PMID:21098516; EXP PMID:33909078; IBA
- gls1 (glucosidase I Gls1): involved in, IBA; IEA
- ost1 (dolichyl-diphosphooligosaccharide--protein glycosyltransferase Ost1): involved in, NAS PMID:10234787; IBA

Genes annotated directly: involved in, IBA (9):
eos1, alg9, gmh4, pdf1, gpt1, pmm1, gmh5, alg10, alg12

Complexes and other annotated entities (1):
- Oligosaccharyltransferase complex: involved in, NAS PMID:10234787

Further genes annotated to more specific terms (12):
- gbs1 (glucosidase II beta subunit Gbs1)
- dpm1 (dolichyl-phosphate beta-D-mannosyltransferase catalytic subunit Dpm1)
- alg2 (mannosyltransferase complex subunit Alg2)
- dpm3 (dolichol-phosphate mannosyltransferase subunit 3)
- gls2 (glucan 1,3-alpha-glucosidase Gls2)
- alg14 (UDP-GlcNAc transferase associated protein Alg14)
- alg1 (mannosyltransferase complex subunit Alg1)
- dfg10 (steroid dehydrogenase)
- dpm2 (dolichol-phosphate mannosyltransferase regulatory subunit Dpm2)
- alg11 (GDP-Man:Man3GlcNAc2-PP-Dol alpha-1,2-mannosyltransferase Alg11)
- alg13 (N-acetylglucosaminyldiphosphodolichol N-acetylglucosaminyltransferase Alg13)
- gpt2 (UDP-N-acetylglucosamine--dolichyl-phosphate N-acetylglucosaminephosphotransferase)

GO term: protein N-linked glycosylation
A protein glycosylation process in which a carbohydrate or carbohydrate derivative unit is added to a protein via the N4 atom of an asparagine residue.
Identifier: GO:0006487
Synonyms: protein amino acid N-linked glycosylation
Parent terms: is a glycoprotein biosynthetic process
Child terms with annotated genes: dolichol-linked oligosaccharide biosynthetic process (19); N-glycan processing (3)
